brain (part 2 of 5)
Danio rerio, ZFIN single-gene phenotypes, by affected structure or process

Cavitated compound organ which is comprised of gray and white matter and surrounds the cerebral ventricular system.

Identifier: ZFA:0000008
Parent terms: is a anatomical entity; is a cavitated compound organ; part of central nervous system
Child terms with annotated genes: hindbrain (705); midbrain hindbrain boundary (203); brain vasculature (94); forebrain (661); midbrain (517); forebrain midbrain boundary (6); choroid plexus (18); supraoptic tract (6); brain nucleus (104); granule cell (9)
Aspect: zebrafish anatomy
Further genes annotated only to more specific terms: 750

Genes whose perturbation gives this phenotype, continued:
- dynlt5: (hydrocephalic) WT + MO1-dynlt5 ZDB-PUB-161203-11; (hydrocephalic) WT + MO2-dynlt5 ZDB-PUB-161203-11
- dyrk1aa: (hemorrhagic) dyrk1aa<krb1/krb1> ZDB-PUB-190507-7; (apoptotic process increased process quality) dyrk1aa<krb1/krb1> ZDB-PUB-171013-11; (morphology) dyrk1aa<krb1/krb1> ZDB-PUB-190507-7; 2 more
- dzip1: (cell morphology) dzip1<tm79a/tm79a> ZDB-PUB-970210-11; (cell morphology) dzip1<ts294e/ts294e> ZDB-PUB-970210-11; (quality) dzip1<tm79a/tm79a> ZDB-PUB-060503-2; 1 more
- dzip1l: (hydrocephalic) WT + MO1-dzip1l ZDB-PUB-170523-4
- ebna1bp2 (EBNA1 binding protein 2): (quality) ebna1bp2<hi3625aTg> ZDB-PUB-060503-2
- ect2: (quality) ect2<hi3820aTg> ZDB-PUB-060503-2
- ednraa: (increased amount) ednraa<tj262/tj262> (AB) ZDB-PUB-190301-5; (vasopressin decreased amount) ednraa<tj262/tj262> (AB) ZDB-PUB-190301-5
- eed: (decreased distribution) eed<ul4/ul4> (TU) ZDB-PUB-211129-62
- eef1a2 (eukaryotic translation elongation factor 1 alpha 2): (decreased amount) eef1a2<zf3071/zf3071> (AB) ZDB-PUB-200118-22; (decreased amount) eef1a2<zf3070/zf3070> (AB) ZDB-PUB-200118-22; (action potential increased occurrence) eef1a2<s3012/s3012> ZDB-PUB-210605-3; 1 more
- efhc2: (hydrocephalic) WT + MO1-efhc2 ZDB-PUB-181024-6
- eftud2: (apoptotic process increased occurrence) eftud2<mw704/mw704> ZDB-PUB-150630-11; (morphology) eftud2<fn10a/fn10a> (TL) ZDB-PUB-161203-16; (apoptotic process increased occurrence) eftud2<fn10a/fn10a> (TL) ZDB-PUB-161203-16; 2 more
- egfl7: (hemorrhagic) egfl7<s981/s981> ZDB-PUB-150715-8
- egl: (quality) egl<m691> (AB) ZDB-PUB-060503-2
- ehmt2 (euchromatic histone lysine methyltransferase 2): (decreased size) WT + MO1-ehmt2 ZDB-PUB-091215-18
- eif2b2: (apoptotic process increased occurrence) eif2b2<sa17223/sa17223> ZDB-PUB-201212-20
- eif2b3: (increased amount) eif2b3<ck156a/ck156a> ZDB-PUB-210202-2
- eif2b5: (apoptotic process increased occurrence) eif2b5<zc102/zc102> ZDB-PUB-201212-20; (apoptotic process increased occurrence) eif2b5<zc103/zc103> ZDB-PUB-201212-20; (decreased size) eif2b5<zc103/zc103> ZDB-PUB-201212-20
- eif2s3 (eukaryotic translation initiation factor 2 subunit gamma): (necrotic) eif2s3<hi3689Tg> ZDB-PUB-060503-2; (necrotic) eif2s3<hi929Tg> ZDB-PUB-060503-2; (necrotic) eif2s3<hi969Tg> ZDB-PUB-060503-2
- eif3d: (necrotic) eif3d<hi2230Tg> ZDB-PUB-060503-2
- eif3ha: (degenerate) AB/TU + MO3-eif3ha ZDB-PUB-100601-7; (degenerate) AB/TU + MO2-eif3ha ZDB-PUB-100601-7
- eif3hb (eukaryotic translation initiation factor 3, subunit H, b): (degenerate) AB/TU + MO3-eif3hb ZDB-PUB-100601-7; (degenerate) AB/TU + MO2-eif3hb ZDB-PUB-100601-7
- elovl4b: (decreased amount) elovl4b<z210/+> (AB) ZDB-PUB-240212-4; (absent) elovl4b<z210/z210> (AB) ZDB-PUB-240212-4
- end: (quality) end<m591> (AB) ZDB-PUB-060503-2
- eng: (decreased amount) WT + MO1-eng ZDB-PUB-190509-3; (blood vessel irregular spatial pattern) eng<mu130/mu130> ZDB-PUB-170523-5; (blood vessel dilated) eng<mu130/mu130> ZDB-PUB-170523-5; 1 more
- enpp2: (hemorrhagic) AB + MO5-enpp2 ZDB-PUB-121102-39
- ent: (quality) ent<m584> (AB) ZDB-PUB-060503-2
- epas1b: (apoptotic) WT + MO1-epas1b ZDB-PUB-110520-12; (apoptotic) WT + MO2-epas1b ZDB-PUB-110520-12; (apoptotic) WT + MO1-epas1b + MO4-tp53 ZDB-PUB-110520-12; 1 more
- epb41l5: (quality) epb41l5<b882/b882> (TU) ZDB-PUB-060503-2
- epm2a: (decreased amount) epm2a<zf3794/zf3794> (AB) ZDB-PUB-250109-143
- esa: (quality) esa<m725> (AB) ZDB-PUB-060503-2
- esco2: (quality) esco2<hi2865Tg> ZDB-PUB-060503-2
- esf1: (necrotic) esf1<ouc4/ouc4> (TU) ZDB-PUB-180804-5; (necrotic) esf1<ouc3/ouc3> (TU) ZDB-PUB-180804-5; (necrotic) esf1<ouc5/ouc5> (TU) ZDB-PUB-180804-5
- esr2a: (decreased size) WT + MO2-esr2a + MO4-tp53 ZDB-PUB-110110-11; (apoptotic) WT + MO2-esr2a ZDB-PUB-110110-11; (decreased size) WT + MO2-esr2a ZDB-PUB-110110-11
- etf1b: (decreased size) WT + MO1-etf1b ZDB-PUB-151109-1
- etfa: (neuroblast (sensu Vertebrata) hyperplastic) etfa<vu463/vu463> ZDB-PUB-130710-30; (neuroblast (sensu Vertebrata) increased amount) etfa<vu463/vu463> ZDB-PUB-130710-30; (mitochondrion swollen) etfa<vu463/vu463> ZDB-PUB-130710-30; 1 more
- ewsr1a: (morphology) WT + MO1-ewsr1a ZDB-PUB-071009-8; (apoptotic) WT + MO1-ewsr1a ZDB-PUB-071009-8
- ewsr1b (EWS RNA-binding protein 1b): (morphology) WT + MO1-ewsr1b ZDB-PUB-071009-8; (apoptotic) WT + MO1-ewsr1b ZDB-PUB-071009-8
- exi: (quality) exi<m716> (AB) ZDB-PUB-060503-2
- exoc5: (hydrocephalic) exoc5<sa23168/sa23168> ZDB-PUB-190808-9; (hydrocephalic) exoc5<uab3/uab3> ZDB-PUB-170722-5; (hydrocephalic) exoc5<sa23168/sa23168> ZDB-PUB-170722-5; 1 more
- exosc3: (decreased size) WT + MO2-exosc3 ZDB-PUB-120503-11; (decreased size) WT + MO1-exosc3 ZDB-PUB-120503-11
- exosc5: (morphology) zf148Tg + CRISPR1-exosc5 ZDB-PUB-200805-1
- ext2: (decreased amount) ext2<tw25e/tw25e> ZDB-PUB-220914-11
- eya1: (quality) eya1<t22744/t22744> ZDB-PUB-060503-2
- ezh2 (enhancer of zeste 2 polycomb repressive complex 2 subunit): (decreased size) ezh2<hu5670/hu5670> ZDB-PUB-190907-2
- ezrb: (hydrocephalic) AB/TL + MO2-ezrb ZDB-PUB-141218-8
- f10: (hemorrhagic) f10<mi4003/mi4003> ZDB-PUB-170604-2
- f2: (hemorrhagic) f2<mi4008/mi4008> (AB/TL) ZDB-PUB-200307-3
- f3b: (hemorrhagic) AB + MO1-f3b ZDB-PUB-111117-25
- faa: (quality) faa<m83> (AB) ZDB-PUB-060503-2; (quality) faa<m249> (AB) ZDB-PUB-060503-2; (decreased size) faa<m249/m249> (AB) ZDB-PUB-970210-18
- fabp4a: (hemorrhagic) AB + CRISPR1-fabp4a ZDB-PUB-170427-6; (hemorrhagic) sd2Tg + CRISPR1-fabp4a ZDB-PUB-170427-6; (blood mislocalised) sd2Tg + CRISPR1-fabp4a ZDB-PUB-170427-6; 3 more
- fac: (decreased size) fac<tj13/tj13> ZDB-PUB-970210-29; (degenerate) fac<tj13/tj13> ZDB-PUB-970210-16
- fam50a: (decreased amount) WT + MO1-fam50a ZDB-PUB-200728-5; (decreased amount) fam50a<ck125a/ck125a> ZDB-PUB-200728-5; (decreased amount) knu3Tg + MO1-fam50a ZDB-PUB-200728-5
- fbl (fibrillarin rRNA 2'-O-methyltransferase): (necrotic) fbl<hi2581Tg> ZDB-PUB-060503-2; (necrotic) fbl<hi3580Tg> ZDB-PUB-060503-2
- fbxl4: (decreased size) fbxl4<sa12470/sa12470> ZDB-PUB-230822-51
- fbxo3: (decreased amount) fbxo3<ihb0703/ihb0703> ZDB-PUB-200830-8; (decreased amount) fbxo3<ihb1224/ihb1224> ZDB-PUB-200830-8
- fbxo5: (surface feature shape) fbxo5<hi2648Tg/hi2648Tg> ZDB-PUB-040708-1; (necrotic) fbxo5<hi2648Tg> ZDB-PUB-060503-2
- fcsk (fucose kinase): (decreased weight) fcsk<hzu301/hzu301> (AB) ZDB-PUB-250307-29
- fga: (hemorrhagic) fga<ug701/ug701> (AB) ZDB-PUB-210712-2; (hemorrhagic) fga<mi4007/mi4007> (AB/TL) ZDB-PUB-190122-9; (hemorrhagic) fga<ug702/ug702> (AB) ZDB-PUB-210712-2
- fgf2: (apoptotic) WT + MO1-fgf2 ZDB-PUB-100420-39
- fgf22: (astrocyte decreased amount) WT + MO1-fgf22 ZDB-PUB-231003-57
- fgf3 (fibroblast growth factor 3): (quality) fgf3<t21142/t21142> (TU) ZDB-PUB-060503-2; (quality) fgf3<t24152/t24152> ZDB-PUB-060503-2; (quality) fgf3<t26212/t26212> (TU) ZDB-PUB-060503-2; 1 more
- fgf4: (decreased size) WT + MO3-fgf4 ZDB-PUB-090616-6
- fgf8a: (quality) fgf8a<ti282a/ti282a> ZDB-PUB-060503-2; (apoptotic) WT + MO3-fgf8a ZDB-PUB-120111-25
- fgfbp1a: (apoptotic) y1Tg + MO1-fgfbp1a ZDB-PUB-100420-39
- fgfr1a (fibroblast growth factor receptor 1a): (increased amount) fgfr1a<t2227/t2227> ZDB-PUB-111013-15; (histamine decreased amount) fgfr1a<t2227/t2227> ZDB-PUB-111013-15
- fig4a: (vacuolated) fig4a<cq35/cq35> (AB) ZDB-PUB-210429-6
- fkrp: (morphology) AB + MO1-fkrp ZDB-PUB-080515-15; (physical object quality) fkrp<uab203/uab203> (AB) ZDB-PUB-180921-12
- flb: (quality) flb<m224> (AB) ZDB-PUB-060503-2
- flcn: (cell death increased occurrence) AB + MO3-flcn ZDB-PUB-160709-3; (edematous) AB + MO3-flcn ZDB-PUB-160709-3; (regulation of cell cycle decreased process quality) ncv3Tg; ncv4Tg + MO3-flcn ZDB-PUB-160709-3; 2 more
- fll: (quality) fll<m517> (AB) ZDB-PUB-060503-2
- flncb: (hydrocephalic) WT + MO1-flncb ZDB-PUB-111130-10
- flvcr1: (hydrocephalic) WT + MO3-flvcr1 ZDB-PUB-150325-14; (hydrocephalic) WT + MO1-flvcr1 ZDB-PUB-150325-14
- fmr1: (mRNA modification increased occurrence) fmr1<hu2787/hu2787> ZDB-PUB-151205-1; (disorganized) WT + MO1-fmr1 + MO2-fmr1 ZDB-PUB-061031-11; (hydrocephalic) WT + MO1-fmr1 + MO2-fmr1 ZDB-PUB-061031-11
- fn1a: (quality) fn1a<tl43c/tl43c> ZDB-PUB-060503-2; (quality) fn1a<ta219/ta219> ZDB-PUB-060503-2
- foxc1a: (hydrocephalic) WT + MO2-foxc1a ZDB-PUB-090526-26; (hemorrhagic) foxc1a<ua1017/ua1017> (AB) ZDB-PUB-210204-1
- foxh1: (morphology) foxh1<m768/m768> (AB) ZDB-PUB-970210-22; (morphology) foxh1<pr1/pr1> ZDB-PUB-110609-58; (quality) foxh1<ty68b/ty68b> ZDB-PUB-060503-2
- foxj1b: (hydrocephalic) TU + MO1-foxj1b ZDB-PUB-090319-5
- foxl1: (decreased size) WT + MO1-foxl1 ZDB-PUB-061222-15
- foxo3a: (V-shaped) AB + MO1-foxo3a ZDB-PUB-100806-8
- foxo3b: (malformed) AB + MO2-foxo3b ZDB-PUB-110920-27; (malformed) AB + MO1-foxo3b ZDB-PUB-110920-27
- ftr82: (edematous) y1Tg + MO2-ftr82 ZDB-PUB-170119-3
- fub: (quality) fub<ta51b/ta51b> ZDB-PUB-060503-2; (quality) fub<b45/b45> (AB) ZDB-PUB-060503-2; (quality) fub<b126/b126> (AB) ZDB-PUB-060503-2; 4 more
- ful: (decreased size) ful<m133/m133> (AB) ZDB-PUB-970210-14; (quality) ful<m133/m133> (AB) ZDB-PUB-060503-2; (quality) ful<m157/m157> (AB) ZDB-PUB-060503-2; 1 more
- furina: (cell population proliferation decreased occurrence) WT + MO4-furina ZDB-PUB-160927-2; (apoptotic process increased occurrence) WT + MO4-furina ZDB-PUB-160927-2
- fus: (absent) fus<mz2749/mz2749> ZDB-PUB-161130-2
- fxn: (cell death increased process quality) WT + MO1-fxn ZDB-PUB-250109-59
- gabarapb: (apoptotic process increased occurrence) WT + MO1-gabarapb ZDB-PUB-141203-70; (cell population proliferation decreased occurrence) WT + MO1-gabarapb ZDB-PUB-141203-70
- gabra1: (decreased amount) gabra1<udm103/udm103> ZDB-PUB-181017-15; (increased amount) gabra1<udm103/udm103> ZDB-PUB-181017-15; (decreased amount) gabra1<udm103/+> ZDB-PUB-181017-15
- gabra2a: (increased amount) AB + MO1-gabra2a ZDB-PUB-171113-12
- gabrb3: (action potential increased frequency) gabrb3<s3015/s3015> ZDB-PUB-210605-3; (action potential increased occurrence) gabrb3<s3015/s3015> ZDB-PUB-210605-3
- gad1b: (anterior region decreased distribution) WIK + MO1-gad1b ZDB-PUB-180913-8; (transmission of nerve impulse occurrence) gad1b<ga2303/ga2303> (WIK) ZDB-PUB-180913-8
- gak: (degenerate) WT + MO1-gak ZDB-PUB-100126-1; (cell degenerate) WT + MO1-gak ZDB-PUB-100126-1
- gali: (quality) gali<m510> (AB) ZDB-PUB-060503-2; (quality) gali<m492> (AB) ZDB-PUB-060503-2
- galt: (UDP-glucose:hexose-1-phosphate uridylyltransferase activity arrested) galt<zf2028/zf2028> ZDB-PUB-170916-4; (UDP-glucose:hexose-1-phosphate uridylyltransferase activity arrested) galt<zf2029/zf2029> ZDB-PUB-170916-4
- gas2l3: (decreased size) AB + MO1-gas2l3 ZDB-PUB-140819-3; (morphology) AB + MO1-gas2l3 ZDB-PUB-140819-3
- gata1a: (absent) gata1a<m651/m651> ZDB-PUB-180814-1
- gba1: (cytochrome-c oxidase activity decreased process quality) gba1<sh391/sh391> ZDB-PUB-230324-41; (increased amount) gba1<sh391/sh391> ZDB-PUB-190416-4; (quinol-cytochrome-c reductase activity decreased process quality) gba1<sh391/sh391> (TL) ZDB-PUB-150918-13; 24 more
- gbx1: (morphology) WT + MO1-gbx1 ZDB-PUB-090407-14; (morphology) WT + MO2-gbx1 ZDB-PUB-090407-14
- gdf3: (ventro-medial region absent) gdf3<zy51/zy51> (AB) ZDB-PUB-171117-6; (ventro-medial region absent) gdf3<zy52/zy52> (AB) ZDB-PUB-171117-6; (neuron decreased branchiness) AB + MO2-gdf3 ZDB-PUB-120529-17
- gdf6a: (decreased size) gdf6a<m233/m233> (AB) ZDB-PUB-970210-22; (decreased width) gdf6a<m233/m233> (AB) ZDB-PUB-970210-22
- gdpd3a: (morphology) WT + MO1-gdpd3a ZDB-PUB-120510-20
- gec: (quality) gec<m469> (AB) ZDB-PUB-060503-2
- ghrl: (decreased amount) ghrl<wmu1/wmu1> (AB) ZDB-PUB-230418-51; (decreased amount) TU + CRISPR1-ghrl ZDB-PUB-191102-36
- gin5: (neoplastic) gin5<zf60/+> ZDB-PUB-060816-4
- gins3: (necrotic) gins3<hi1241Tg> ZDB-PUB-060503-2
- git1: (hydrocephalic) TL + MO2-git1 ZDB-PUB-120727-28; (hemorrhagic) TL + MO1-git1 ZDB-PUB-120727-28; (hydrocephalic) TL + MO1-git1 ZDB-PUB-120727-28; 1 more
- gja5b (gap junction protein, alpha 5b): (acetylcholinesterase activity increased process quality) gja5b<unspecified> ZDB-PUB-161224-13
- glc: (quality) glc<m309> (AB) ZDB-PUB-060503-2
- gldc: (apoptotic process increased process quality) WT + MO1-gldc + MO2-gldc ZDB-PUB-221224-9; (neural precursor cell proliferation decreased occurrence) gldc<udm301/udm301> ZDB-PUB-181103-2
- gli1: (quality) gli1<tm276b/tm276b> ZDB-PUB-060503-2; (quality) gli1<ts269/ts269> ZDB-PUB-060503-2; (quality) gli1<te370a/te370a> ZDB-PUB-060503-2
- gli2a: (quality) gli2a<ty17a/ty17a> ZDB-PUB-060503-2; (quality) gli2a<ty119/ty119> ZDB-PUB-060503-2
- gli2b: (decreased size) WT + MO1-gli2b ZDB-PUB-071210-37
- glis2b: (hydrocephalic) WT + MO1-glis2b ZDB-PUB-131025-1
- glra4a: (neuronal stem cell decreased amount) WT + MO1-glra4a ZDB-PUB-180728-2; (apoptotic process increased occurrence) WT + MO1-glra4a ZDB-PUB-180728-2; (increased amount) WT + MO1-glra4a ZDB-PUB-180728-2
- gnl3l (G protein nucleolar 3 like): (necrotic) gnl3l<hi1437Tg> ZDB-PUB-060503-2; (necrotic) gnl3l<hi3439Tg> ZDB-PUB-060503-2
- gnrh3: (absent) gnrh3<zf713/zf713> ZDB-PUB-160630-4; (decreased amount) gnrh3<ihb605/ihb605> ZDB-PUB-191124-5
- golga2 (golgin A2): (decreased size) AB + MO2-golga2 ZDB-PUB-160109-10
- golgb1: (edematous) WT + MO1-golgb1 + MO4-tp53 ZDB-PUB-170527-6; (edematous) WT + MO2-golgb1 ZDB-PUB-170527-6; (edematous) WT + MO1-golgb1 ZDB-PUB-170527-6; 1 more
- gon4lb: (decreased distribution) RW + MO1-gon4lb ZDB-PUB-241106-8; (cell death increased process quality) gon4lb<wa74/wa74> (RW) ZDB-PUB-241106-8; (cell death increased process quality) RW + MO1-gon4lb ZDB-PUB-241106-8; 1 more
- got2a: (cell communication by electrical coupling disrupted) WT + MO1-got2a ZDB-PUB-190820-6
- gpatch3: (decreased size) TU + MO1-gpatch3 ZDB-PUB-170412-5
- gper1: (increased amount) gper1<ecu18/ecu18> (AB) ZDB-PUB-210402-2
- gpr101: (necrotic) gpr101<y630/y630> (EKW) ZDB-PUB-201130-10; (necrotic) gpr101<y630/+> (EKW) ZDB-PUB-201130-10; (necrotic) gpr101<y629/y629> (EKW) ZDB-PUB-201130-10; 1 more
- grhl2b: (apoptotic) WT + MO2-grhl2b ZDB-PUB-120111-25
- grik2: (absent) grik2<sou9/sou9> (AB) ZDB-PUB-220827-16
- grik5: (hemorrhagic) la116Tg + MO1-grik5 ZDB-PUB-190305-2
- grin1b (glutamate ionotropic receptor NMDA type subunit 1b): (action potential increased occurrence) grin1b<s3020/+> ZDB-PUB-210605-3; (action potential increased frequency) grin1b<s3020/+> ZDB-PUB-210605-3; (action potential increased frequency) grin1b<s3020/s3020> ZDB-PUB-210605-3
- grk5: (morphology) WT + MO1-grk5 ZDB-PUB-091023-18
- gtf3c3: (increased amount) WT + CRISPR1-gtf3c3 + CRISPR2-gtf3c3 + CRISPR3-gtf3c3 ZDB-PUB-250305-20; (decreased size) mi2001Tg + CRISPR1-gtf3c3 + CRISPR2-gtf3c3 + CRISPR3-gtf3c3 ZDB-PUB-250305-20
- gtpbp3: (morphology) AB + MO2-gtpbp3 ZDB-PUB-160519-26
- gtpbp4: (necrotic) gtpbp4<hi2345Tg> ZDB-PUB-060503-2
- guw: (chromosome broken) guw<m585/m585> (AB) ZDB-PUB-970210-18; (quality) guw<m700> (AB) ZDB-PUB-060503-2; (quality) guw<m445> (AB) ZDB-PUB-060503-2; 2 more
- hars: (spatial pattern) hars<cq34/cq34> ZDB-PUB-180511-5
- hcfc1a: (increased amount) hcfc1a<co60/+> ZDB-PUB-200612-1; (neuronal stem cell increased amount) hcfc1a<co60/+> ZDB-PUB-200612-1; (neural precursor cell proliferation increased occurrence) hcfc1a<co60/+> ZDB-PUB-200612-1; 3 more
- hdac1: (decreased size) hdac1<is70/is70> ZDB-PUB-180622-18; (decreased size) hdac1<hi1618Tg> ZDB-PUB-060503-2; (structure) kca6Tg + CRISPR1-hdac1 ZDB-PUB-180622-18; 2 more
- hdac6: (increased amount) WT + MO5-hdac6 ZDB-PUB-180418-5
- hdac8: (apoptotic process increased process quality) AB + MO3-hdac8 ZDB-PUB-180922-8
- hdc: (histamine decreased amount) hdc<ct836/ct836> ZDB-PUB-170310-5; (morphology) WT + MO1-hdc ZDB-PUB-110907-18; (neurotransmitter amount) WT + MO1-hdc ZDB-PUB-110907-18
- heatr1: (neuron necrotic) heatr1<hi932Tg/hi932Tg> ZDB-PUB-110110-36; (necrotic) heatr1<hi932Tg> ZDB-PUB-060503-2; (necrotic) heatr1<hi3028Tg> ZDB-PUB-060503-2; 1 more
- hecw2a (HECT, C2 and WW domain containing E3 ubiquitin protein ligase 2a): (opaque) AB + MO1-hecw2a + MO4-tp53 ZDB-PUB-201120-157; (opaque) AB + MO2-hecw2a ZDB-PUB-201120-157; (opaque) AB + MO1-hecw2a ZDB-PUB-201120-157
- hells (helicase, lymphoid specific): (aplastic/hypoplastic) WT + MO3-hells ZDB-PUB-170214-92
- hen: (quality) hen<tq251f/tq251f> ZDB-PUB-060503-2
- hepacama: (increased amount) hepacama<bcn1/bcn1> ZDB-PUB-191123-3; (absent) hepacama<bcn1/bcn1> ZDB-PUB-191123-3
- her2: (neuron differentiation increased occurrence) WT + MO3-her2 ZDB-PUB-150508-7; (neuron differentiation increased occurrence) nl1Tg + MO3-her2 ZDB-PUB-150508-7; (neural precursor cell proliferation decreased occurrence) WT + MO3-her2 ZDB-PUB-150508-7; 4 more
- her8a: (malformed) TU + MO2-her8a ZDB-PUB-110519-34; (malformed) TU + MO1-her8a ZDB-PUB-110519-34
- hes4: (glial cell decreased amount) her9<uky2/uky2>; mi2001Tg ZDB-PUB-200711-8
- hexb: (apoptotic) hexb<re04/re04> ZDB-PUB-190530-9; (hexosaminidase activity decreased process quality) hexb<re04/re04> ZDB-PUB-190530-9; (oligosaccharide increased amount) hexb<re04/re04> ZDB-PUB-190530-9
- hey2: (hemorrhagic) hey2<m145/m145> (AB) ZDB-PUB-970210-24
- hinfp: (necrotic) hinfp<hi286Tg> ZDB-PUB-060503-2
- hirip3: (morphology) WT + MO1-hirip3 ZDB-PUB-120510-20
- hmgb1a: (decreased width) WT + MO3-hmgb1a ZDB-PUB-110518-55; (decreased width) WT + MO5-hmgb1a ZDB-PUB-110518-55; (decreased width) WT + MO4-hmgb1a ZDB-PUB-110518-55
- hmgcrb: (ventral region decreased amount) hmgcrb<s617/s617> ZDB-PUB-160805-4; (hemorrhagic) WT + MO2-hmgcrb ZDB-PUB-121206-44; (hemorrhagic) WT + MO3-hmgcrb ZDB-PUB-121206-44; 1 more
- hmgcs1: (apoptotic) hmgcs1<vu57/vu57> (AB) ZDB-PUB-140513-462
- hmgn1b (high mobility group nucleosome binding domain 1b): (decreased amount) vu19Tg + MO1-hmgn1b + MO2-hmgn1b ZDB-PUB-190925-13
- hmx1: (apoptotic process increased occurrence) WT + MO1-hmx1 ZDB-PUB-121019-32; (decreased distribution) hmx1<iro3/iro3> ZDB-PUB-210120-23; (decreased amount) hmx1<iro3/iro3> ZDB-PUB-210120-23
- hoer: (degenerate) hoer<m274/m274> (AB) ZDB-PUB-970210-18
- hoxb5b: (hypoplastic) WT + MO2-hoxb5b ZDB-PUB-200804-7
- hsf1: (absent) WT + MO1-hsf1 ZDB-PUB-140220-10
- hspa5: (necrotic) hspa5<hi1743Tg> ZDB-PUB-060503-2
- hspa8: (necrotic) hspa8<hi138Tg> ZDB-PUB-060503-2
- htt: (necrotic) WT + MO2-htt ZDB-PUB-070629-2; (necrotic) WT + MO1-htt ZDB-PUB-070629-2; (apoptotic) AB + MO1-htt ZDB-PUB-090217-4
- hub: (quality) hub<m727> (AB) ZDB-PUB-060503-2
- iars1 (isoleucyl-tRNA synthetase 1): (deformed) WT + MO2-iars1 ZDB-PUB-170125-12; (deformed) WT + MO3-iars1 ZDB-PUB-170125-12
- id1: (neural precursor cell proliferation decreased occurrence) WT + MO1-id1 ZDB-PUB-150508-7
- id2a: (decreased size) WT + MO1-id2a ZDB-PUB-101018-26
- id3: (morphology) WT + MO1-id3 ZDB-PUB-101115-13
- ids: (increased amount) ids<ia200/ia200> ZDB-PUB-240417-9
- ift172: (hemorrhagic) ift172<hi2211Tg/hi2211Tg> (AB) ZDB-PUB-140913-2
- ift38: (hemorrhagic) cluap1<hi3959aTg/hi3959aTg> (AB) ZDB-PUB-140913-2; (hemorrhagic) y286Tg + MO3-cluap1 (EKW) ZDB-PUB-140913-2; (hemorrhagic) y1Tg + MO3-cluap1 (EKW) ZDB-PUB-140913-2
- ift70: (hydrocephalic) ift70<m477/m477> (AB/TU) ZDB-PUB-070907-22
- ift81: (hemorrhagic) ift81<hi409Tg/hi409Tg> (AB) ZDB-PUB-140913-2; (hemorrhagic) y286Tg + MO1-ift81 (EKW) ZDB-PUB-140913-2; (hemorrhagic) y1Tg + MO1-ift81 (EKW) ZDB-PUB-140913-2
- ift88: (hydrocephalic) ift88<tz288/tz288> ZDB-PUB-131108-24
- igf2a (insulin like growth factor 2a): (structure) AB + MO1-igf2a ZDB-PUB-090921-16
- igf2b: (structure) AB + MO3-igf2b ZDB-PUB-090921-16
- igfbp7: (morphology) AB/TU + MO2-igfbp7 ZDB-PUB-090629-14; (morphology) AB/TU + MO1-igfbp7 ZDB-PUB-090629-14
- ino80e: (morphology) WT + MO1-ino80e ZDB-PUB-120510-20
- iqcb1: (hydrocephalic) WT + MO3-iqcb1 ZDB-PUB-080902-6
- iqce: (hydrocephalic) AB + MO1-iqce ZDB-PUB-190925-14
- irf8: (microglial cell decreased amount) irf8<hkz26/hkz26>; hkz015tTg/hkz015tTg ZDB-PUB-161215-22; (lacks all parts of type microglial cell) irf8<st95/st95> ZDB-PUB-160118-4
- irx4a: (decreased size) WT + MO5-irx4a ZDB-PUB-090106-31
- itgav: (hydrocephalic) TL + MO4-itgav ZDB-PUB-120727-28; (hemorrhagic) TL + MO4-itgav ZDB-PUB-120727-28; (hemorrhagic) TL + MO5-itgav ZDB-PUB-120727-28
- itgb1b: (hemorrhagic) WT + MO1-itgb1b ZDB-PUB-150828-8
- itgb8: (hemorrhagic) TL + MO2-itgb8 ZDB-PUB-120727-28; (vasculature development process quality) WT + MO3-itgb8 + MO4-tp53 ZDB-PUB-170214-76; (hemorrhagic) WT + MO3-itgb8 + MO4-tp53 ZDB-PUB-170214-76; 4 more
- itpr1b: (edematous) AB/TL + MO1-itpr1b ZDB-PUB-200830-4
- itr: (quality) itr<m680> (AB) ZDB-PUB-060503-2; (quality) itr<m221> (AB) ZDB-PUB-060503-2; (quality) itr<m470> (AB) ZDB-PUB-060503-2
- ivy: (degenerate) ivy<tp30/tp30> ZDB-PUB-970210-16; (degenerate) ivy<tm271a/tm271a> ZDB-PUB-970210-16
- jak3: (leukocyte infiltrative) jak3<mdu9/mdu9> ZDB-PUB-221028-19; (neoplastic, invasive) jak3<mdu9/mdu9> ZDB-PUB-221028-19
- jmjd6: (spatial pattern) WT + MO2-jmjd6 ZDB-PUB-041008-11; (decreased size) WT + MO2-jmjd6 ZDB-PUB-041008-11
- kap: (quality) kap<ty236a/ty236a> ZDB-PUB-060503-2
- kars1: (apoptotic process increased occurrence) kars1<omf1/omf1> (NHGRI-1) ZDB-PUB-210629-14; (vacuolated) kars1<omf1/omf1> (NHGRI-1) ZDB-PUB-210629-14; (spongy) kars1<omf1/omf1> (NHGRI-1) ZDB-PUB-210629-14; 3 more
- kas: (quality) kas<ty122/ty122> ZDB-PUB-060503-2
- kat7b: (hemorrhagic) s843Tg; sd2Tg + MO2-kat7b ZDB-PUB-180208-13; (hemorrhagic) s843Tg; sd2Tg + MO3-kat7b ZDB-PUB-180208-13
- katnb1: (decreased size) katnb1<mh103/mh103> ZDB-PUB-141219-3; (agenesis) katnb1<mh101/mh101>; katnb1<mh102/mh102> ZDB-PUB-141219-3; (agenesis) katnb1<mh103/mh103> ZDB-PUB-141219-3; 1 more
- kcnb1: (ventricular system decreased size) kcnb1<sq301/sq301> ZDB-PUB-161013-4
- kcng4b (potassium voltage-gated channel modifier subfamily G member 4b): (ventricular system increased volume) kcng4b<sq300Gt/sq300Gt> ZDB-PUB-161013-4; (hydrocephalic) kcng4b<sq300Gt/sq300Gt> ZDB-PUB-161013-4
- kcnh1a: (hydrocephalic) AB/TU + MO1-kcnh1a ZDB-PUB-120830-39
- kcnh1b (potassium voltage-gated channel subfamily H member 1b): (hydrocephalic) AB/TU + MO1-kcnh1b ZDB-PUB-120830-39
- kctd13: (neuron increased amount) WT + MO1-kctd13 ZDB-PUB-120522-13; (morphology) WT + MO2-kctd13 ZDB-PUB-120510-20
- kdm1a: (apoptotic process increased occurrence) AB + MO2-kdm1a ZDB-PUB-090505-20; (morphology) AB + MO2-kdm1a ZDB-PUB-141024-8; (neuron decreased amount) AB + MO2-kdm1a ZDB-PUB-141024-8
- kdm5c (lysine demethylase 5C): (morphology) WT + MO1-kdm5c ZDB-PUB-100427-27; (morphology) WT + MO2-kdm5c ZDB-PUB-100427-27
- kdm6a: (decreased size) AB/TL + MO3-kdm6a + MO4-kdm6a ZDB-PUB-150515-6; (cell population proliferation decreased occurrence) EKW + MO2-kdm6a ZDB-PUB-180719-8
- kdm6al: (decreased size) AB/TL + MO2-kdm6al + MO3-kdm6al ZDB-PUB-150515-6
- kdrl: (vasculature decreased length) kdrl<uw112/uw112>; sj1Tg; sj3Tg ZDB-PUB-221213-2; (vasculature decreased length) kdrl<uw112/+>; kdrl<um19/+>; sj1Tg; sj3Tg ZDB-PUB-221213-2
- kep: (quality) kep<m733> (AB) ZDB-PUB-060503-2
- kif11: (necrotic) kif11<hi3112aTg> ZDB-PUB-060503-2; (necrotic) kif11<hi486Tg> ZDB-PUB-060503-2
- kif14: (hydrocephalic) WT + MO1-kif14 ZDB-PUB-181103-10
- kif20a: (edematous) s843Tg + MO1-kif20a ZDB-PUB-180123-13; (edematous) WT + MO1-kif20a ZDB-PUB-180123-13
- kif22: (morphology) WT + MO1-kif22 ZDB-PUB-120510-20
- kif23: (necrotic) kif23<hi1730Tg> ZDB-PUB-060503-2
- kif2a: (decreased size) kif2a<lv102/lv102> ZDB-PUB-210819-1; (apoptotic process increased process quality) kif2a<lv102/lv102> ZDB-PUB-210819-1; (neuron decreased amount) kif2a<lv102/lv102> ZDB-PUB-210819-1
- kif3b: (hydrocephalic) AB/TU + MO2-kif3b ZDB-PUB-090424-25; (hydrocephalic) AB/TU + MO1-kif3b ZDB-PUB-090424-25
- kif5aa: (decreased amount) kif5aa<ic3024/ic3024> ZDB-PUB-150616-2; (decreased amount) kif5aa<ic3023/ic3023> ZDB-PUB-150616-2
- kirrel2: (malformed) WT + MO4-kirrel3l ZDB-PUB-111122-36
- klc4: (absent) klc4<uw314/uw314> (AB) ZDB-PUB-221018-32
- kmt2a: (lacks parts or has fewer parts of type oligodendrocyte) WT + MO5-kmt2a ZDB-PUB-141007-3; (malformed) WT + MO5-kmt2a ZDB-PUB-141007-3; (morphology) WT + MO5-kmt2a ZDB-PUB-141007-3
- kmt2d: (decreased size) AB/TL + MO2-kmt2d + MO3-kmt2d ZDB-PUB-150515-6; (cell population proliferation decreased occurrence) EKW + MO5-kmt2d ZDB-PUB-180719-8; (cell population proliferation decreased occurrence) kmt2d<rdu1001/rdu1001> ZDB-PUB-180719-8
- krt: (shape) krt<m699/m699> (AB) ZDB-PUB-970210-22
- kuk: (quality) kuk<m484> (AB) ZDB-PUB-060503-2
- lama1: (morphology) lama1<m268/m268> (AB) ZDB-PUB-970210-10; (quality) lama1<tf235/tf235> ZDB-PUB-060503-2; (disorganized) lama1<tt206/tt206> ZDB-PUB-970210-9; 92 more
- lama2: (decreased size) lama2<cl501/cl501> (AB) ZDB-PUB-120907-20; (morphology) lama2<cl501/cl501> (AB) ZDB-PUB-120907-20
- lama4: (morphology) WT + MO1-lama4 ZDB-PUB-051207-18
- lamb1a (laminin subunit beta 1a): (surface feature shape) lamb1a<tj229a/tj229a> ZDB-PUB-970210-17; (necrotic) lamb1a<tl17b/tl17b> ZDB-PUB-970210-13; (morphology) lamb1a<tl17b/tl17b> ZDB-PUB-970210-13; 43 more
- lamc1: (morphology) lamc1<m253/m253> (AB) ZDB-PUB-970210-10; (quality) lamc1<tm89/tm89> ZDB-PUB-060503-2; (quality) lamc1<hi3890Tg> ZDB-PUB-060503-2; 70 more
- lamtor4: (has fewer parts of type microglial cell) lamtor4<st99/st99> ZDB-PUB-160118-4
- larp7: (degenerate) WT + MO1-larp7 ZDB-PUB-090511-6
- las1l: (malformed) WT + MO2-las1l ZDB-PUB-140513-315; (shortened) WT + MO2-las1l ZDB-PUB-140513-315
